Organism: Arabidopsis thaliana
Source: Plant Cistrome DAP-seq (O'Malley et al. 2016)
Assay: DAP-seq on native, methylated leaf genomic DNA
Peaks: 390
Target rule: peak summit from 1,000 bp upstream to 200 bp downstream of the gene start

Genes with a peak near their start (110):
APG2, AT1G01810, AT1G02710, AT1G04670, AT1G05136, AT1G07500, AT1G10490, AT1G11550, AT1G11560, AT1G11930, AT1G14680, AT1G15825, AT1G15830, AT1G21140, AT1G32290, AT1G47497, AT1G51410, AT1G71180, AT1G77680, AT2G01010, AT2G01020, AT2G01021, AT2G01023, AT2G04190, AT2G19410,
AT2G20330, AT2G30560, AT2G36130, AT2G37310, AT2G37320, AT2G45620, AT2G45990, AT3G02740, AT3G03920, AT3G15251, AT3G18310, AT3G25805, AT3G26130, AT3G28330, AT3G41761, AT3G41979, AT3G44140, AT3G46150, AT3G46160, AT3G46570, AT3G48060, AT3G49645, AT3G50140, AT3G60980, AT4G08593,
AT4G10810, AT4G10815, AT4G11870, AT4G31010, AT4G37895, AT4G38670, AT5G04160, AT5G06750, AT5G06755, AT5G10340, AT5G11980, AT5G24570, AT5G25070, AT5G25080, AT5G27980, AT5G41920, AT5G42470, AT5G54970, AT5G60460, AT5G62200, AT5G62350, AT5G67411, ATI1, BRG2, BSK1,
CCD7, CHX3, CPSF30, CSI1, DPA4, E2F3, EIF2, EMB3131, FBW2, GIK, GLDH, GulLO1, HKL3, LBD11, LHCB6, LOH1, LTPG1, MED10A, MED22B, MUR3, NEF1, NTMC2T5.1, ORC4, PDIL5-1, PERK14,
PGL34, SARA1A, SHA, SLP2, SNRK2.1, SRS2, TBL2, TRXF1, VDAC4, WUS

Regulon: DREB2C binding targets
Family: AP2EREBP
Product: Integrase-type DNA-binding superfamily protein
GEO sample: GSM1925103
